MS751
Homo sapiens, Harmonizome dataset COSMIC Cell Line Gene Mutation Profiles

disease: epidermoid carcinoma (cervix primary) (Cell Line Ontology, CLO_0007878)

Set type: cell line
Association: gene-cell line associations by mutation of gene in cell line
Measurement: gene mutation by data aggregation

Genes (227):
CAD SPTBN2 FOS TAOK1 ZSWIM6 PRB2 KDM4C MYT1L BDKRB2 NDUFA9 AMY2A GULP1 FNBP4 PID1 IYD RPL6 SUPT16H AKAP12 DUOXA2 PRDM9 TCOF1 BLTP3A PLXNA1 OBSCN THBS2
YEATS2 ZNF99 MFSD12 ELOVL7 PKD1L3 LUZP4 ACOT7 KIAA0513 DNHD1 NDUFB11 TTN TBC1D15 ADAMTS18 DNAAF2 JAKMIP1 ADCY10 UNC79 USP9X RNF26 ACAN PDE1A CCNL2 KCTD21 POLR1H CUL7
GPSM1 SLC29A3 VEGFC EGFR ZNF547 KRT76 PTTG2 SF3A1 SPRR3 MUC17 CDH22 FBXO46 SUSD1 RAF1 MAGEC3 RICTOR SYNC DHX32 ZFP30 CACNA1C ATAD5 UTRN TGM1 SH2B3 DDX1
SFRP1 CYB5D2 GABRP SLC39A4 ARHGEF4 TIMM50 DDHD1 DBF4B NEXN NIN SLC35C1 KIF1C WRAP53 SCYL2 NIPSNAP2 ZFHX3 TTC21A NPR3 DOP1B ANKRD36C DNAH17 GNB2 SVIP SOX6 TGM3
PLCL1 PLB1 VTA1 PSG3 ZIC1 NCKAP5L UMPS SLC22A14 PMFBP1 BATF3 RNF31 SUPT4H1 XPNPEP2 MYADML2 MRPS28 WWOX UBE2E3 ADIPOR2 NF2 YY2 FAM163B NRDC ID2 CHRNA3 FBLN2
OXGR1 FRG2C IFNK FANCM PSG4 TDH EIF4G3 USH2A ENTPD6 TRERF1 TRAM2 RNF20 NONO PCMTD2 GOLGA8IP CSMD1 GRM8 PLCB1 FAM170B WAPL CDC123 KIF3C SLIT2 DNAAF1 PLG
EPB41L3 MYO9A SCN4A EWSR1 CLRN1 DLC1 NUP98 OR2A5 ABI3BP MGA FAT1 NBAS RBM12B MTNR1A SRCIN1 PRAMEF20 ADNP2 MUC21 DNAJC13 DGKE ST7 PIK3CB FOXD2 P2RX5 CCNG2
NPC1L1 CYP2A7 KIF13A INPP5E PTCHD3 ACOT1 DOCK1 UBN1 VPS13B WWC1 TBC1D7 ITGA6 CCDC148 TTC3 OPALIN WDFY4 HYDIN CPS1 XKR4 NANS NEK11 KRABD4 USP6NL ACOT2 FAM90A1
PIWIL2 KMT5B CUL2 RRP12 SPG11 TG PRAMEF12 NOS1 FAM117B ATG7 TRIM36 DICER1 ZNF398 PCLO ROBO3 OSBPL8 GATA3 RTEL1 CLNK ABL2 RIPOR1 MVD RAD51AP1 IFNL1 KIAA1671
MUC4 AVPR1B
